Gene set: ribosomal large subunit assembly (GO:0000027)
Species: Caenorhabditis elegans
Database: WormEnrichr library GO Biological Process 2018
Set type: genes annotated to a Gene Ontology biological process

Genes (25):
rpl-11.1 rpl-3 nol-53 rpl-23A.2 rpl-24 gldi-1 lpd-6 rpl-6 mrpl-20 pro-1 F55F10.1 F44G4.1 rplp-0 rrsr-1 rpl-10L rpl-11.2 rpl-12 rpl-23A.1 K12H4.3 rsl-24D1 mrpl-11 rpl-5 sel-10 Y54E10A.10 F10E7.5
